EIF2B1 (Homo sapiens): relations recorded in curated interaction databases

EIF2B1 interacts with ACTR2 (BioGRID) [PMID 35271311]; ADRA2A (HPRD) [PMID 9235896]; ADRA2B (BioGRID/HPRD) [PMID 9235896]; ADRA2C (BioGRID/HPRD) [PMID 9235896]; ADRB2 (BIND/IntAct/BioGRID/HPRD) [PMID 9235896]; AIMP2 (BioGRID) [PMID 35546148]; AP2A1 (BioGRID) [PMID 26344197]; AP2A2 (BioGRID) [PMID 26344197]; ARF1 (BioGRID) [PMID 26344197]; ARHGDIA (IntAct/BioGRID) [PMID 17353931]; ARL4D (IntAct/BioGRID/HPRD) [PMID 16169070]; ATF5 (IntAct/BioGRID) [PMID 32296183]; ATG16L1 (BioGRID) [PMID 30196744]; BHLHA15 (IntAct/BioGRID) [PMID 28514442, 33961781]; BIRC3 (BioGRID) [PMID 30948266]; BRD4 (BioGRID) [PMID 32416067]; BTC (BioGRID) [PMID 33961781]; BTNL9 (BioGRID) [PMID 33961781]; BZW2 (IntAct/BioGRID) [PMID 21745818, 27173435]; C1orf50 (IntAct/BioGRID) [PMID 32296183]; C3orf18 (BioGRID) [PMID 33961781]; CA14 (IntAct/BioGRID) [PMID 26186194, 28514442, 33961781]; CAD (BioGRID) [PMID 26344197]; CAPZB (BioGRID) [PMID 35271311]; CCNF (BioGRID) [PMID 36114006].
EIF2B1 interacts with CD226 (BioGRID) [PMID 33961781]; CD40 (BioGRID) [PMID 33961781]; CDK5RAP2 (IntAct) [PMID 35709258]; CFTR (IntAct) [PMID 36012204]; CHCHD2 (BioGRID) [PMID 33961781]; CLEC2B (BioGRID) [PMID 33961781]; CLEC3A (IntAct/BioGRID) [PMID 28514442, 33961781]; COMTD1 (BioGRID) [PMID 33961781]; COPS5 (BioGRID) [PMID 31950832]; CREBBP (HPRD) [PMID 15752756]; DCC (IntAct/BioGRID) [PMID 20434207]; DCD (IntAct/BioGRID) [PMID 17353931]; DDRGK1 (BioGRID) [PMID 32807901]; DDX50 (BioGRID) [PMID 33961781]; DDX54 (BioGRID) [PMID 33961781]; DLD (IntAct/BioGRID) [PMID 29128334]; EFNB1 (BioGRID) [PMID 33961781]; EGFR (BioGRID) [PMID 24797263, 25754235]; EIF2B2 (IntAct/BioGRID/HPRD) [PMID 10805739, 21795329, 26344197, 27173435, 28514442, 29599245 and 3 more]; EIF2B3 (IntAct/BioGRID) [PMID 17353931, 26344197, 27173435, 28514442, 29599245, 31048492 and 2 more]; EIF2B4 (IntAct/BioGRID) [PMID 26344197, 27173435, 28514442, 29599245, 31048492, 33961781 and 1 more]; EIF2B5 (IntAct/BioGRID) [PMID 10858531, 17353931, 26344197, 27173435, 28514442, 29599245 and 3 more]; EIF2S1 (IntAct/BioGRID/HPRD) [PMID 8887689, 9446619, 31048492]; EIF2S2 (HPRD) [PMID 9446619]; EIF2S3 (IntAct/BioGRID) [PMID 31048492, 35271311].
EIF2B1 interacts with EIF4G1 (BioGRID) [PMID 24248602]; EIF5 (BioGRID) [PMID 35271311]; EPHA2 (BioGRID) [PMID 36736316]; EPHB2 (BioGRID) [PMID 36736316]; EPHB4 (BioGRID) [PMID 36736316]; EPM2A (BioGRID) [PMID 26493215]; ESR2 (BioGRID) [PMID 29509190]; EXOG (BioGRID) [PMID 33961781]; EZH2 (BioGRID) [PMID 36517590]; FLT3 (IntAct/BioGRID) [PMID 35384245]; FOXR2 (BioGRID) [PMID 26186194]; GORASP2 (IntAct/BioGRID) [PMID 25416956, 29892012, 31515488, 32296183]; GPR183 (IntAct/BioGRID) [PMID 26186194, 28514442, 33961781]; GYPB (IntAct/BioGRID) [PMID 28514442, 33961781]; HDLBP (BioGRID) [PMID 36244648]; HNF4A (BIND) [PMID 14988562]; HNRNPA1 (BioGRID) [PMID 25324306]; HNRNPL (IntAct/BioGRID) [PMID 17353931]; HNRNPU (IntAct/BioGRID) [PMID 26496610]; IFI16 (BioGRID) [PMID 31665637]; JUN (IntAct) [PMID 25609649]; LRRC59 (BioGRID) [PMID 32788342]; LRRK2 (IntAct) [PMID 31046837]; LUC7L (BioGRID) [PMID 26186194]; LYPLA2 (BioGRID) [PMID 26344197].
EIF2B1 interacts with MCC (IntAct) [PMID 17353931]; MCU (IntAct/BioGRID) [PMID 27173435]; MED29 (IntAct/BioGRID) [PMID 32296183]; MEPCE (BioGRID) [PMID 29845934]; MPST (BioGRID) [PMID 26344197]; MRPL4 (IntAct/BioGRID/HPRD) [PMID 16169070]; MTAP (BioGRID) [PMID 26344197]; MYH9 (IntAct/BioGRID) [PMID 30021884]; NECTIN4 (IntAct/BioGRID) [PMID 26186194, 28514442, 33961781]; NOP56 (IntAct/BioGRID) [PMID 26496610]; NTAQ1 (IntAct/BioGRID) [PMID 25416956, 31515488, 32296183]; NTRK1 (BioGRID) [PMID 25921289]; P2RX4 (IntAct/BioGRID) [PMID 26186194, 28514442, 33961781]; PDIA4 (IntAct/BioGRID) [PMID 17353931]; PIP4P2 (BioGRID) [PMID 33961781]; PLEKHA4 (BioGRID) [PMID 31091453]; POLR2E (BioGRID) [PMID 35271311]; PRKN (BioGRID) [PMID 35256949, 35509820]; PRM2 (BioGRID) [PMID 33961781]; PSPC1 (BioGRID) [PMID 35271311]; PTAFR (BioGRID) [PMID 33961781]; PTGER3 (IntAct/BioGRID) [PMID 26186194, 28514442, 33961781]; RAF1 (BioGRID) [PMID 36244648]; RBM47 (BioGRID) [PMID 29395067]; RD3 (IntAct/BioGRID) [PMID 25416956, 31515488, 32296183].
EIF2B1 interacts with RECQL4 (BioGRID) [PMID 29229926]; RPL10 (IntAct/BioGRID) [PMID 26496610]; RPL37 (BioGRID) [PMID 33961781]; SEC62 (BioGRID) [PMID 33961781]; SERPINB13 (BioGRID) [PMID 26344197]; SERPINB3 (BioGRID) [PMID 26344197]; SGTB (IntAct/BioGRID) [PMID 26496610]; SIGLECL1 (IntAct/BioGRID) [PMID 28514442, 33961781]; SMDT1 (IntAct/BioGRID) [PMID 27173435]; SORT1 (IntAct/BioGRID) [PMID 26496610]; SPN (BioGRID) [PMID 33961781]; STK11 (IntAct/BioGRID) [PMID 20368287]; STX12 (IntAct/BioGRID) [PMID 26186194, 28514442, 33961781]; SYNCRIP (IntAct/BioGRID) [PMID 26496610]; SYT2 (BioGRID) [PMID 33961781]; TACSTD2 (BioGRID) [PMID 33961781]; TIPARP (BioGRID) [PMID 35439318]; TNFSF13B (IntAct/BioGRID) [PMID 30833792]; TNIP1 (BioGRID) [PMID 36898370]; TRIM59 (IntAct/BioGRID) [PMID 32296183]; TRIM67 (BioGRID) [PMID 36215168]; TRIML2 (IntAct/BioGRID) [PMID 32296183]; TRMT6 (BioGRID) [PMID 26344197]; UBE2I (BioGRID) [PMID 32296183]; UNC93B1 (IntAct/BioGRID) [PMID 30833792].
EIF2B1 interacts with VIRMA (BioGRID) [PMID 29507755]; VTI1B (IntAct/BioGRID) [PMID 26186194, 28514442, 33961781]; XPO1 (BioGRID) [PMID 26673895]; YWHAE (BioGRID) [PMID 23472066]; ZFC3H1 (IntAct/BioGRID) [PMID 26496610]; ZNF385C (BioGRID) [PMID 33961781]; ZRANB1 (BioGRID) [PMID 35944360].
EIF2B1 is in a complex with EIF2B2 (CORUM) [PMID 24532666]; EIF2B3 (CORUM) [PMID 24532666]; EIF2B4 (CORUM) [PMID 24532666]; EIF2B5 (CORUM) [PMID 24532666].